Organism: Homo sapiens
Source: Harmonizome dataset GO Molecular Function Annotations 2015
Set type: molecular function

Genes (13):
- CCNO (cyclin O)
- MPG (N-methylpurine DNA glycosylase)
- NTHL1 (nth like DNA glycosylase 1)
- MBD4 (methyl-CpG binding domain 4, DNA glycosylase)
- OGG1 (8-oxoguanine DNA glycosylase)
- UNG (uracil DNA glycosylase)
- NEIL3 (nei like DNA glycosylase 3)
- SMUG1 (single-strand-selective monofunctional uracil-DNA glycosylase 1)
- NEIL1 (nei like DNA glycosylase 1)
- APEX1 (apurinic/apyrimidinic endodeoxyribonuclease 1)
- RPS3 (ribosomal protein S3)
- PCNA (proliferating cell nuclear antigen)
- TDG (thymine DNA glycosylase)

Set: dna n-glycosylase activity
Catalysis of the removal of damaged bases by cleaving the N-C1' glycosidic bond between the target damaged DNA base and the deoxyribose sugar. The reaction releases a free base and leaves an apurinic/apyrimidinic (AP) site. (Gene Ontology, GO_0019104)
Link: http://amigo.geneontology.org/amigo/term/GO:0019104
